Organism: Mus musculus
Source: DIANA-TarBase v9

Targets supported by HITS-CLIP (5):
Zmiz1, Ufl1, Prkar1a, AI837181, Ybx1

microRNA: mmu-miR-124b-3p
